TARBP2 (Homo sapiens): relations recorded in curated interaction databases

TARBP2 interacts with ABT1 (BioGRID) [PMID 33961781]; ADAMTS13 (BioGRID) [PMID 33961781]; ADAMTS4 (IntAct/BioGRID) [PMID 28514442]; ADAR (IntAct) [PMID 23622242]; ADARB1 (IntAct/BioGRID) [PMID 32296183]; AGO1 (IntAct/BioGRID) [PMID 17932509, 19716330, 33961781]; AGO2 (IntAct/DIP/BioGRID/HPRD) [PMID 15973356, 16357216, 16424907, 17932509, 18178619, 19716330 and 6 more]; AGO3 (BioGRID) [PMID 24778252]; AGO4 (BioGRID) [PMID 33961781]; AKAP17A (BioGRID) [PMID 24778252]; APP (BioGRID) [PMID 21832049]; ARHGAP36 (IntAct/BioGRID) [PMID 28514442]; AURKA (IntAct/BioGRID) [PMID 26186194, 28514442, 32989298, 33961781]; BRD1 (BioGRID) [PMID 31753913]; C1orf35 (BioGRID) [PMID 24778252]; C2CD4B (BioGRID) [PMID 33961781]; CAPRIN1 (BioGRID) [PMID 35271311]; CDK9 (BioGRID) [PMID 14585207]; CEBPZ (BioGRID) [PMID 24778252]; CFAP20 (IntAct/BioGRID) [PMID 27173435]; CPA6 (IntAct/BioGRID) [PMID 28514442, 33961781]; CTNND1 (IntAct) [PMID 28877994]; CUL3 (IntAct/BioGRID) [PMID 21145461, 35563538]; DDX27 (BioGRID) [PMID 24778252]; DDX50 (BioGRID) [PMID 24778252].
TARBP2 interacts with DHX9 (BioGRID) [PMID 35271311]; DICER1 (BIND/IntAct/DIP/BioGRID/HPRD) [PMID 15973356, 16142218, 16424907, 18178619, 19668211, 19804757 and 9 more]; DNAJC2 (BioGRID) [PMID 33957083]; EGFR (DIP) [PMID 23636329]; EGLN3 (BioGRID) [PMID 26972000]; EIF2AK2 (IntAct/BioGRID/HPRD) [PMID 7568151, 11438532, 14585331, 21903422]; EMILIN3 (BioGRID) [PMID 33961781]; ESR1 (IntAct/BioGRID) [PMID 31527615]; ESR2 (BioGRID) [PMID 29509190]; FOXD4L6 (IntAct/BioGRID) [PMID 26186194, 28514442, 33961781]; GPATCH4 (BioGRID) [PMID 24778252]; HDHD2 (HPRD) [PMID 16169070]; HDLBP (BioGRID) [PMID 36244648]; HNF4A (BIND) [PMID 14988562]; HP1BP3 (BioGRID) [PMID 24778252]; HPSE2 (BioGRID) [PMID 33961781]; HSCB (IntAct/BioGRID) [PMID 28380382]; HSPB1 (IntAct/BioGRID) [PMID 25277244]; IKBKG (IntAct/BioGRID) [PMID 20211142]; ILF2 (IntAct/BioGRID) [PMID 26186194, 28514442, 33961781]; ILF3 (BioGRID) [PMID 35271311]; IRF7 (BioGRID) [PMID 30927622]; KCNIP3 (IntAct/BioGRID) [PMID 20211142]; KHSRP (IntAct/DIP) [PMID 19458619]; MAGEB2 (BioGRID) [PMID 33961781].
TARBP2 interacts with MAML1 (BioGRID) [PMID 28174252]; MAP4K1 (BioGRID) [PMID 32640226]; MAPK8IP2 (IntAct/BioGRID) [PMID 25814554]; MCM5 (BioGRID) [PMID 33961781]; MED21 (IntAct/BioGRID) [PMID 20211142]; MEMO1 (IntAct/BioGRID) [PMID 26186194, 28514442]; MLF1 (BioGRID) [PMID 26186194]; MTM1 (BioGRID) [PMID 27432908]; MYC (BioGRID) [PMID 35013218]; MYCN (BioGRID) [PMID 35013218]; MYO9B (BioGRID) [PMID 35271311]; NEDD4L (BioGRID) [PMID 19953087]; NEIL1 (BioGRID) [PMID 33961781]; NEUROG1 (IntAct/BioGRID) [PMID 20211142]; NF2 (BIND/HPRD) [PMID 15123692]; NKRF (BioGRID) [PMID 34133714]; NOC3L (BioGRID) [PMID 24778252]; NOTCH1 (BioGRID) [PMID 28174252]; NUDT18 (IntAct/BioGRID) [PMID 19060904]; NXF1 (BioGRID) [PMID 22658674]; OGT (BioGRID) [PMID 32994395]; PHF1 (BioGRID) [PMID 33961781]; PLEKHA7 (IntAct) [PMID 28877994]; PLK1 (BioGRID) [PMID 25659891]; PNKD (IntAct/BioGRID) [PMID 26186194, 28514442].
TARBP2 interacts with PNKP (IntAct/BioGRID) [PMID 32296183]; POP1 (BioGRID) [PMID 24778252]; PPAN (IntAct/BioGRID) [PMID 28514442]; PRKRA (IntAct/BioGRID/HPRD) [PMID 16424907, 21900206, 24778252, 25416956, 25910212, 29231267 and 2 more]; PRNP (BioGRID) [PMID 36543142]; PSPC1 (BioGRID) [PMID 35271311]; PTP4A2 (BioGRID) [PMID 27432908]; RAF1 (BioGRID) [PMID 36244648]; RBM14 (HPRD) [PMID 11443112]; RBM28 (BioGRID) [PMID 24778252]; RBM4B (BioGRID) [PMID 26186194]; RBPJ (BioGRID) [PMID 28174252]; RECQL4 (BioGRID) [PMID 29229926]; RIGI (BioGRID) [PMID 32513696]; RNF113A (BioGRID) [PMID 35819319]; RPL13 (BioGRID) [PMID 33961781]; RPL13A (BioGRID) [PMID 33961781]; RPL15 (IntAct/BioGRID) [PMID 28514442]; RPL3 (BioGRID) [PMID 33961781]; RPL35 (BioGRID) [PMID 35271311]; RPL4 (BioGRID) [PMID 35271311]; RPP25L (BioGRID) [PMID 33961781]; RPS16 (BioGRID) [PMID 35271311]; RRP12 (BioGRID) [PMID 24778252]; RRP1B (BioGRID) [PMID 24778252].
TARBP2 interacts with RRP9 (BioGRID) [PMID 24778252]; SCRIB (IntAct) [PMID 23853584]; SDAD1 (BioGRID) [PMID 24778252]; SFXN3 (IntAct/BioGRID) [PMID 26186194, 28514442]; SLX4IP (BioGRID) [PMID 31495888]; SMC5 (IntAct) [PMID 36373674]; SOX2 (BioGRID) [PMID 34732716]; SRP54 (BioGRID) [PMID 24778252]; SRP72 (BioGRID) [PMID 24778252]; SRP9 (BioGRID) [PMID 35271311]; SRPRA (BioGRID) [PMID 24778252]; SRSF6 (BioGRID) [PMID 33961781]; STAU1 (IntAct/BioGRID) [PMID 28514442, 29395067]; STRBP (IntAct/BioGRID) [PMID 25416956, 28514442, 31515488, 33961781]; TCEA2 (IntAct/BioGRID) [PMID 32296183]; TCEANC (IntAct/BioGRID) [PMID 25416956, 32296183]; TCOF1 (BioGRID) [PMID 24778252]; TGIF2 (IntAct/BioGRID) [PMID 20211142]; TOP1 (BioGRID) [PMID 12549820]; TPT1 (BioGRID) [PMID 35271311]; TRAF4 (BIND/HPRD) [PMID 12023963]; TRAF6 (BioGRID) [PMID 30927622]; TRIM25 (IntAct) [PMID 20064372, 23853584]; TRIM41 (IntAct/BioGRID) [PMID 28514442]; TRMT1 (BioGRID) [PMID 24778252].
TARBP2 interacts with TRMT2A (IntAct/BioGRID) [PMID 28514442, 33961781]; TSR1 (BioGRID) [PMID 24778252]; UGGT2 (BioGRID) [PMID 33961781]; VAV2 (IntAct/BioGRID) [PMID 18654987]; WDR46 (BioGRID) [PMID 28514442]; ZMAT3 (IntAct/BioGRID) [PMID 26186194, 28514442, 32296183, 34133714]; ZMAT4 (IntAct/BioGRID) [PMID 32296183]; ZNF346 (IntAct/BioGRID) [PMID 25416956, 32296183]; ZNF669 (IntAct/BioGRID) [PMID 28514442, 33961781].
TARBP2 is in a complex with AGO2 (IntAct/CORUM) [PMID 14681455, 16271387, 16357216, 17507929, 18178619, 19820710 and 1 more]; DICER1 (IntAct/CORUM) [PMID 14681455, 16271387, 16357216, 17507929, 18178619, 19820710 and 1 more]; EIF6 (CORUM) [PMID 17507929]; HSP90AB1 (CORUM) [PMID 16357216]; MOV10 (CORUM) [PMID 17507929]; RPL7A (CORUM) [PMID 17507929].